# dilated cardiomyopathy 1DD

Organism: Mus musculus
Source: Rat Genome Database disease ontology annotations
Evidence codes: IAGP association of genotype and phenotype; ISO sequence orthology

A dilated cardiomyopathy that has material basis in mutation in the RBM20 gene on chromosome 10q25.

Genes annotated directly (1):
- Rbm20 (RNA binding motif protein 20): IAGP from MouseDO; ISO from CTD; ISO from OMIM; 1 more

Identifier: DOID:0110447
Synonyms: CMD1DD; RBM20-related condition; RBM20-related disorders
Parent terms: is a autosomal dominant disease; is a dilated cardiomyopathy
